Compound: nitro bt
Species: Homo sapiens
Database: DSigDB
Evidence: PubChem bioassay activity

Targets (3):
- AR (androgen receptor): Potency 29.8493 uM
- TDP1 (tyrosyl-DNA phosphodiesterase 1): Potency 2.6609 uM; Potency 5.9569 uM
- CYP19A1 (cytochrome P450 family 19 subfamily A member 1): Potency 26.6032 uM
